Organism: Canis lupus familiaris
Source: Gene Ontology annotations
Aspect: biological process
Evidence codes: IBA biological aspect of ancestor; IEA electronic annotation; ISS sequence or structural similarity

Genes annotated directly (5):
- COL17A1 (collagen type XVII alpha 1 chain): involved in, IEA; ISS
- DST (dystonin): involved in, IEA
- ITGB4 (integrin subunit beta 4): involved in, IEA
- LAMC1 (laminin subunit gamma 1): involved in, IEA
- PLEC (plectin): involved in, IBA; IEA

GO term: hemidesmosome assembly
Assembly of hemidesmosomes, integrin-containing protein complexes that bind to laminin in the basal lamina. Hemidesmosomes form the contact between the basal surface of epithelial cells and the underlying basal lamina.
Identifier: GO:0031581
Parent terms: is a cell-substrate junction assembly
